Organism: Homo sapiens
Source: miEAA, miRTarBase mature

microRNAs (11):
hsa-miR-136-3p, hsa-miR-210-3p, hsa-miR-296-3p, hsa-miR-335-5p, hsa-miR-4632-3p, hsa-miR-4755-3p, hsa-miR-6752-3p, hsa-miR-6785-3p, hsa-miR-6801-3p, hsa-miR-6810-3p, hsa-miR-6846-3p

microRNA set: SCN1B
